Organism: Homo sapiens
Source: Harmonizome dataset HMDB Metabolites of Enzymes
Set type: metabolite
Association: protein-metabolite associations by manual literature curation
Measurement: association by literature curation

Genes (34):
- APOA1 (apolipoprotein A1)
- APOA4 (apolipoprotein A4)
- APOA5 (apolipoprotein A5)
- APOB (apolipoprotein B)
- APOC3 (apolipoprotein C3)
- APOE (apolipoprotein E)
- CD36 (CD36 molecule (CD36 blood group))
- CEL (carboxyl ester lipase)
- CES1 (carboxylesterase 1)
- CETP (cholesteryl ester transfer protein)
- CPT1A (carnitine palmitoyltransferase 1A)
- CPT1B (carnitine palmitoyltransferase 1B)
- CPT2 (carnitine palmitoyltransferase 2)
- DGAT1 (diacylglycerol O-acyltransferase 1)
- DGAT2 (diacylglycerol O-acyltransferase 2)
- LIPA (lipase A, lysosomal acid type)
- LIPC (lipase C, hepatic type)
- LIPE (lipase E, hormone sensitive type)
- LIPF (lipase F, gastric type)
- LIPG (lipase G, endothelial type)
- LPL (lipoprotein lipase)
- MGLL (monoglyceride lipase)
- MOGAT1 (monoacylglycerol O-acyltransferase 1)
- MOGAT2 (monoacylglycerol O-acyltransferase 2)
- MOGAT3 (monoacylglycerol O-acyltransferase 3)
- MTTP (microsomal triglyceride transfer protein)
- P4HB (prolyl 4-hydroxylase subunit beta)
- PLB1 (phospholipase B1)
- PNLIP (pancreatic lipase)
- PNLIPRP1 (pancreatic lipase related protein 1)
- PNLIPRP2 (pancreatic lipase related protein 2 (gene/pseudogene))
- PNPLA3 (patatin like domain 3, 1-acylglycerol-3-phosphate O-acyltransferase)
- PNPLA4 (patatin like domain 4, phospholipase and triacylglycerol lipase)
- SLC27A1 (solute carrier family 27 member 1)

Gene list: TG(20:1(11Z)/22:5(4Z,7Z,10Z,13Z,16Z)/20:5(5Z,8Z,11Z,14Z,17Z))
Link: http://www.hmdb.ca/metabolites/HMDB50733
